Curated Gene Ontology annotations of one organism
Evidence codes: ISS sequence or structural similarity

melanosome organization (biological process, GO:0032438)
- APOE (Apolipoprotein E): involved in, ISS

extracellular exosome (cellular component, GO:0070062)
- APOE: located in, ISS

extracellular region (cellular component, GO:0005576)
- APOE: located in, ISS

extracellular vesicle (cellular component, GO:1903561)
- APOE: located in, ISS

mitochondrial inner membrane (cellular component, GO:0005743)
- MT-CYB (Cytochrome b): located in, ISS

multivesicular body, internal vesicle (cellular component, GO:0097487)
- APOE: located in, ISS

Organism: Ctenomys sociabilis
